# Panhypopituitarism

Organism: Homo sapiens
Source: DisGeNET, all sources
Class: Disease or Syndrome

Score 0.3 or more (3):
PROP1, SOX3, OTX2

Score 0.1 to 0.3 (34):
GHRH, CSHL1, NR5A1, GNRH1, GNRHR, KISS1, POU1F1, TACR3, KISS1R, GLI2, FGFR1, FGF8, SIX3, ZIC2, GAS1, GH1, GLI3, NODAL, PRL, PTCH1, SHH, SLC20A1, CRIPTO, TGIF1, LHX3,
HESX1, FOXH1, KATNIP, DLL1, CDON, SUFU, MAGEL2, DISP1, LHX4

Score below 0.1, mostly text-mined (36):
- IGF1 (insulin like growth factor 1)
- BRD2 (bromodomain containing 2)
- GHRHR (growth hormone releasing hormone receptor)
- POMC (proopiomelanocortin)
- FOXA2 (forkhead box A2)
- ATP7B (ATPase copper transporting beta)
- BMP4 (bone morphogenetic protein 4)
- CD1A (CD1a molecule)
- CREBBP (CREB binding lysine acetyltransferase)
- EIF4E (eukaryotic translation initiation factor 4E)
- GHR (growth hormone receptor)
- GHSR (growth hormone secretagogue receptor)
- MSH6 (mutS homolog 6)
- ANOS1 (anosmin 1)
- MSH2 (mutS homolog 2)
- SERPINA1 (serpin family A member 1)
- PITX2 (paired like homeodomain 2)
- OPN1LW (opsin 1, long wave sensitive)
- ROBO1 (roundabout guidance receptor 1)
- S100A1 (S100 calcium binding protein A1)
- S100B (S100 calcium binding protein B)
- HNF1A (HNF1 homeobox A)
- VIM (vimentin)
- KMT2D (lysine methyltransferase 2D)
- KMT2B (lysine methyltransferase 2B)
- RBM28 (RNA binding motif protein 28)
- SMPD3 (sphingomyelin phosphodiesterase 3)
- WDR11 (WD repeat domain 11)
- PAG1 (phosphoprotein membrane anchor with glycosphingolipid microdomains 1)
- PCBP4 (poly(rC) binding protein 4)
- PROK2 (prokineticin 2)
- HHIP (hedgehog interacting protein)
- SLC15A4 (solute carrier family 15 member 4)
- PROKR2 (prokineticin receptor 2)
- MIR511 (microRNA 511)
- MIR593 (microRNA 593)

UMLS: C0242343
